Structure: ABprpaaappap
Species: Caenorhabditis elegans
Database: WormBase anatomy annotations
Description: embryonic cell
Identifier: WBbt:0006464
Parent terms: is a apoptotic cell; is a embryonic cell

Genes expressed here (4):
- ten-1 (EGF-like domain-containing protein;Teneurin-1;Tox-GHH domain-containing protein): WBPaper00025239
- hcp-3 (Histone H3-like centromeric protein hcp-3): uncertain, WBPaper00005281
- elt-6 (Transcription factor elt-6): WBPaper00004833
- egl-18 (Putative transcription factor egl-18): WBPaper00004833
